Organism: Pseudomonas aeruginosa PAO1
Source: Gene Ontology annotations
Aspect: cellular component
Evidence codes: IEA electronic annotation

Genes annotated directly (1):
- PA5248 (hypothetical protein): part of, IEA

GO term: high-affinity iron permease complex
A protein complex composed of a multicopper ferroxidase that oxidizes Fe(II) to Fe(III), and a ferric iron permease that transports the produced Fe(III) into the cell. In high-affinity transport the transporter is able to bind the solute even if it is only present at very low concentrations.
Identifier: GO:0033573
Synonyms: high affinity iron permease complex
Parent terms: is a plasma membrane protein complex; is a transmembrane transporter complex; is a ferroxidase complex
